Gene list: Methamphetamine dependence
Species: Homo sapiens
Database: Enrichr library DisGeNET
Set type: genes associated with a disease
Resource: https://www.disgenet.org

Genes (15):
- SLC6A4 (solute carrier family 6 member 4)
- DRD2 (dopamine receptor D2)
- CARTPT (CART prepropeptide)
- PROK2 (prokineticin 2)
- TNF (tumor necrosis factor)
- PROKR2 (prokineticin receptor 2)
- FAAH (fatty acid amide hydrolase)
- OPRM1 (opioid receptor mu 1)
- TSNAX (translin associated factor X)
- MGAT1 (alpha-1,3-mannosyl-glycoprotein 2-beta-N-acetylglucosaminyltransferase)
- SLC6A9 (solute carrier family 6 member 9)
- CSNK1E (casein kinase 1 epsilon)
- TPTEP2-CSNK1E (TPTEP2-CSNK1E readthrough)
- BDNF (brain derived neurotrophic factor)
- DRD1 (dopamine receptor D1)
